# Gastrointestinal Stromal Tumors

Organism: Homo sapiens
Source: Enrichr library Rare Diseases AutoRIF ARCHS4 Predictions
Set type: genes associated with a disease
Resource: https://amp.pharm.mssm.edu/geneshot/

Genes (200):
ABCC1, ABCD1, ABL1, ACIN1, ACTN4, AKT1, AKT1S1, ANAPC2, ANKRD52, AP1B1, AP3D1, APH1A, ARHGAP31, ARHGEF11, ARHGEF2, ATP13A3, ATXN2L, ATXN7L3, B4GALT5, BAG6, BCL3, BLTP2, CALR, CAPN1, CAPNS1,
CARM1, CCAR2, CCDC71, CDC42BPB, CENPB, CERS2, CHMP4B, CHPF2, CLCN7, CLPTM1, CLUH, CMTR1, COPG1, CTNNA1, CTSZ, CYFIP1, DHX37, DHX38, DLST, DNM2, DOT1L, DVL3, EHD1, EIF3B, EIF4G1,
EIF4H, ERF, FAM120A, FLII, FLNA, FURIN, GAA, GAK, GALNT2, GANAB, GATAD2A, GCN1, GNB2, GPR107, GRINA, GRN, HDGF, HDLBP, HIRA, HMGXB3, HNRNPL, HNRNPUL1, HTT, HUWE1, ICAM1,
IER3, INCENP, INF2, INPPL1, INTS1, IRAK1, ISY1-RAB43, KDM5C, KHNYN, KHSRP, KLF16, LAMP1, LASP1, LMNA, LMNB2, LRRC59, MAN2B1, MAPKAP1, MAPKAPK2, MGAT1, MGAT4B, MINK1, MLEC, MMP14, MOGS,
MYH9, MYO1C, MYO1E, MYO9B, NACC1, NCOR2, NDST1, NECTIN2, NELFB, NFE2L1, NFKB2, NIBAN2, NOP9, NPLOC4, NUCB1, OGFR, P4HB, PACSIN2, PCNX3, PES1, PFKFB3, PHRF1, PIEZO1, PIM3, PKM,
PLCB3, PLEKHM2, PLXNB2, PNPLA6, PPARD, PPIF, PPP6R1, PRKCSH, PRPF19, PRPF8, PRRC2A, PSMD3, PTBP1, PTPA, PTPN1, RAB1B, RAB35, RAB5C, RAD23B, RAPGEF1, REXO1, RPS6KA4, RPTOR, RRBP1, SART1,
SBF1, SBNO2, SCAF1, SDF4, SEC16A, SEC61A1, SENP3, SEPTIN9, SLC39A7, SLC4A2, SMG5, SNX9, SPHK1, SPSB1, SUPT6H, SURF4, SZRD1, TAOK2, TBC1D2B, TBC1D9B, TFE3, TGOLN2, TICAM1, TJP2, TLN1,
TMBIM1, TMEM127, TMEM63B, TNIP1, TNS3, TPD52L2, TPM4, TRAF7, TRAPPC10, TRIM25, TRIM28, TRIP10, TRIP12, TRRAP, TTYH3, U2AF2, UBE2Z, UPF1, WDR1, WDR81, XAB2, YKT6, ZC3H12A, ZC3H7B, ZDHHC5
